Organism: Xenopus laevis
Source: Alliance of Genome Resources disease annotations
Evidence codes: IEA electronic annotation

Associated genes (7):
- cyp1a1.S (cytochrome P450 family 1 subfamily A member 1 S homeolog): implicated via orthology, IEA based on CYP1A1 (Hsa)
- gstm1.S (glutathione S-transferase mu 1 S homeolog): implicated via orthology, IEA based on GSTM1 (Hsa)
- cyp1a1.L (cytochrome P450 family 1 subfamily A member 1 L homeolog): implicated via orthology, IEA based on CYP1A1 (Hsa)
- alad.L (aminolevulinate dehydratase L homeolog): implicated via orthology, IEA based on ALAD (Hsa)
- urod.S (uroporphyrinogen decarboxylase S homeolog): implicated via orthology, IEA based on UROD (Hsa)
- alad.S (aminolevulinate dehydratase S homeolog): implicated via orthology, IEA based on ALAD (Hsa)
- urod.L (uroporphyrinogen decarboxylase L homeolog): implicated via orthology, IEA based on UROD (Hsa)

Disease: porphyria cutanea tarda
An acute porphyria characterized by painful, blistering skin lesions that develop on sun-exposed skin.
Identifier: DOID:3132
Synonyms: PCT; UROD-RELATED DISORDER; UROPORPHYRINOGEN DECARBOXYLASE DEFICIENCY
Parent terms: is a acute porphyria; is a Hepatic Porphyrias
